Organism: Mus musculus
Source: miEAA, miRWalk GO mature

microRNAs (13):
- mmu-miR-181a-5p
- mmu-miR-758-3p
- mmu-miR-425-5p
- mmu-miR-149-5p
- mmu-miR-223-3p
- mmu-miR-17-5p
- mmu-miR-324-3p
- mmu-miR-7b-5p
- mmu-miR-136-5p
- mmu-miR-24-3p
- mmu-miR-30e-5p
- mmu-let-7b-5p
- mmu-miR-541-5p

microRNA set: GO0060119 inner ear receptor cell development
